Gene list: PC(20:1(11Z)/18:1(11Z))
Species: Homo sapiens
Database: Harmonizome dataset HMDB Metabolites of Enzymes
Link: http://www.hmdb.ca/metabolites/HMDB08301
Set type: metabolite
Association: protein-metabolite associations by manual literature curation
Measurement: association by literature curation

Genes (77):
- ABCB4 (ATP binding cassette subfamily B member 4)
- APOA5 (apolipoprotein A5)
- ARFGAP1 (ARF GTPase activating protein 1)
- ATP10A (ATPase phospholipid transporting 10A (putative))
- ATP10B (ATPase phospholipid transporting 10B (putative))
- ATP10D (ATPase phospholipid transporting 10D (putative))
- ATP11A (ATPase phospholipid transporting 11A)
- ATP11B (ATPase phospholipid transporting 11B (putative))
- ATP11C (ATPase phospholipid transporting 11C (ATP11C blood group))
- ATP8A1 (ATPase phospholipid transporting 8A1)
- ATP8A2 (ATPase phospholipid transporting 8A2)
- ATP8B1 (ATPase phospholipid transporting 8B1)
- ATP8B2 (ATPase phospholipid transporting 8B2)
- ATP8B3 (ATPase phospholipid transporting 8B3)
- ATP8B4 (ATPase phospholipid transporting 8B4 (putative))
- ATP9A (ATPase phospholipid transporting 9A)
- BDH1 (3-hydroxybutyrate dehydrogenase 1)
- CEPT1 (choline/ethanolamine phosphotransferase 1)
- CHKA (choline kinase alpha)
- CHPT1 (choline phosphotransferase 1)
- CLC (Charcot-Leyden crystal galectin)
- LCAT (lecithin-cholesterol acyltransferase)
- LPCAT1 (lysophosphatidylcholine acyltransferase 1)
- LPCAT2 (lysophosphatidylcholine acyltransferase 2)
- LPCAT3 (lysophosphatidylcholine acyltransferase 3)
- LRAT (lecithin retinol acyltransferase)
- LYPLA1 (lysophospholipase 1)
- LYPLA2 (lysophospholipase 2)
- MOGAT2 (monoacylglycerol O-acyltransferase 2)
- PCTP (phosphatidylcholine transfer protein)
- PCYT1A (phosphate cytidylyltransferase 1A, choline)
- PCYT1B (phosphate cytidylyltransferase 1B, choline)
- PEBP1 (phosphatidylethanolamine binding protein 1)
- PEBP4 (phosphatidylethanolamine binding protein 4)
- PEMT (phosphatidylethanolamine N-methyltransferase)
- PITPNA (phosphatidylinositol transfer protein alpha)
- PITPNB (phosphatidylinositol transfer protein beta)
- PITPNM1 (phosphatidylinositol transfer protein membrane associated 1)
- PITPNM2 (phosphatidylinositol transfer protein membrane associated 2)
- PITPNM3 (PITPNM family member 3)
- PLA2G10 (phospholipase A2 group X)
- PLA2G12A (phospholipase A2 group XIIA)
- PLA2G12B (phospholipase A2 group XIIB)
- PLA2G15 (phospholipase A2 group XV)
- PLA2G1B (phospholipase A2 group IB)
- PLA2G2A (phospholipase A2 group IIA)
- PLA2G2C (phospholipase A2 group IIC)
- PLA2G2D (phospholipase A2 group IID)
- PLA2G2E (phospholipase A2 group IIE)
- PLA2G2F (phospholipase A2 group IIF)
- PLA2G3 (phospholipase A2 group III)
- PLA2G4A (phospholipase A2 group IVA)
- PLA2G4B (phospholipase A2 group IVB)
- PLA2G4C (phospholipase A2 group IVC)
- PLA2G4D (phospholipase A2 group IVD)
- PLA2G4E (phospholipase A2 group IVE)
- PLA2G4F (phospholipase A2 group IVF)
- PLA2G5 (phospholipase A2 group V)
- PLA2G6 (phospholipase A2 group VI)
- PLB1 (phospholipase B1)
- PLCD3 (phospholipase C delta 3)
- PLD1 (phospholipase D1)
- PLD2 (phospholipase D2)
- PLD3 (phospholipase D family member 3)
- PLD4 (phospholipase D family member 4)
- PLD6 (phospholipase D family member 6)
- PLSCR1 (phospholipid scramblase 1)
- PLSCR2 (phospholipid scramblase 2)
- PLSCR3 (phospholipid scramblase 3)
- PLSCR4 (phospholipid scramblase 4)
- PLSCR5 (phospholipid scramblase family member 5)
- PLTP (phospholipid transfer protein)
- PNPLA6 (patatin like domain 6, lysophospholipase)
- PTDSS1 (phosphatidylserine synthase 1)
- SCGB1A1 (secretoglobin family 1A member 1)
- SGMS1 (sphingomyelin synthase 1)
- SGMS2 (sphingomyelin synthase 2)
